negative regulation of Wnt signaling pathway involved in heart development
Bos taurus, Gene Ontology annotations

Any process that decreases the rate, frequency, or extent of the series of molecular signals initiated by binding of Wnt protein to a frizzled family receptor on the surface of the target cell, resulting a change in cell state that contributes to the progression of the heart over time.

Identifier: GO:0003308
Synonyms: negative regulation of Wnt receptor signaling pathway involved in heart development; negative regulation of Wnt receptor signalling pathway involved in heart development; negative regulation of Wnt-activated signaling pathway involved in heart development
Parent terms: is a negative regulation of Wnt signaling pathway; is a negative regulation of developmental process; is a negative regulation of multicellular organismal process
Regulates: negatively regulates Wnt signaling pathway involved in heart development
Aspect: biological process
Evidence codes: IEA electronic annotation

Genes annotated directly (1):
- ALPK2 (alpha kinase 2): involved in, IEA
